Curated Gene Ontology annotations of one organism
Evidence codes: IDA direct assay

acetoin metabolic process (biological process, GO:0045149)
- budC (L-2,3-butanediol dehydrogenase): involved in, IDA PMID:11577733

butanediol metabolic process (biological process, GO:0034077)
- budC: involved in, IDA PMID:11577733

protein homotetramerization (biological process, GO:0051289)
- budC: involved in, IDA PMID:11577733

(S,S)-butanediol dehydrogenase activity (molecular function, GO:0047512)
- budC: enables, IDA PMID:11577733

NAD+ binding (molecular function, GO:0070403)
- budC: enables, IDA PMID:11577733

NADH binding (molecular function, GO:0070404)
- budC: enables, IDA PMID:11577733

Organism: Corynebacterium glutamicum
